Organism: Rattus norvegicus
Source: singleCellBase
Tissue: Pituitary

Markers, PMID 31620083 (4):
Capn6, Fxyd1, Gstm2, S100b

Cell type: Folliculostellate cells (fsc), Pituitary
Papers: Cell Type- and Sex-DependentTranscriptome Profiles of RatAnterior Pituitary Cells
